# Congenital bilateral aplasia of vas deferens

Organism: Homo sapiens
Source: DisGeNET, all sources
Class: Congenital Abnormality

Score 0.3 or more (2):
- CFTR (CF transmembrane conductance regulator)
- ADGRG2 (adhesion G protein-coupled receptor G2)

Score below 0.1, mostly text-mined (25):
SLC9A3, EDNRA, AGRP, ALB, BCL2, ELANE, GLS, CXCL8, STT3A, NTRK1, OXA1L, SEMG1, SI, SLC12A3, TGFB1, TGM4, TNF, TSC1, TNFSF11, MGAM, ARTN, DDX4, TESC, PANK2, PLF

UMLS: C0403814
